# GO0007224 smoothened signaling pathway

Organism: Homo sapiens
Source: miEAA, miRWalk GO mature

microRNAs (63):
- hsa-miR-124-3p
- hsa-miR-122-5p
- hsa-miR-421
- hsa-miR-15b-5p
- hsa-miR-222-3p
- hsa-miR-21-5p
- hsa-miR-98-5p
- hsa-miR-590-5p
- hsa-miR-23a-3p
- hsa-miR-19a-3p
- hsa-miR-326
- hsa-miR-199b-5p
- hsa-miR-26b-5p
- hsa-miR-197-3p
- hsa-miR-324-5p
- hsa-miR-204-5p
- hsa-miR-20a-5p
- hsa-miR-17-5p
- hsa-miR-1260b
- hsa-miR-744-5p
- hsa-miR-192-5p
- hsa-miR-375-3p
- hsa-miR-9-5p
- hsa-miR-26a-5p
- hsa-miR-125b-5p
- hsa-miR-92a-3p
- hsa-let-7b-5p
- hsa-miR-372-3p
- hsa-miR-181b-5p
- hsa-miR-302b-3p
- hsa-miR-196a-5p
- hsa-miR-339-5p
- hsa-miR-373-3p
- hsa-miR-615-3p
- hsa-miR-148b-3p
- hsa-miR-484
- hsa-miR-1-3p
- hsa-miR-378a-3p
- hsa-miR-93-5p
- hsa-miR-19b-3p
- hsa-miR-455-3p
- hsa-miR-155-5p
- hsa-miR-590-3p
- hsa-miR-10b-5p
- hsa-miR-31-5p
- hsa-miR-18a-5p
- hsa-miR-1301-3p
- hsa-let-7a-5p
- hsa-miR-193b-3p
- hsa-miR-338-3p
- hsa-miR-331-3p
- hsa-miR-335-5p
- hsa-miR-524-5p
- hsa-miR-212-3p
- hsa-miR-215-5p
- hsa-miR-652-3p
- hsa-miR-128-3p
- hsa-miR-130b-3p
- hsa-let-7e-5p
- hsa-miR-106a-5p
- hsa-miR-296-3p
- hsa-miR-103a-3p
- hsa-miR-877-3p
